# Mitochondrial cloud

Organism: Homo sapiens
Source: Enrichr library Jensen COMPARTMENTS
Set type: proteins located in a subcellular compartment
Resource: http://compartments.jensenlab.org/

Genes (53):
BBS2, FXN, DAZ1, JPH1, SYNM, MITF, RBPMS, HBS1L, 5S, EIF4A2, GTF3A, KRT5, EPB41, DAZL, FOXH1, WNT11, POC1A, NANOS1, GDF9, DDX4, KRT15, SDHB, GDAP1, ASCC3, ANKRD46,
AKR1B10, XIST, EEF1A2, MACF1, PINK1, TARDBP, GFM1, FSHB, EEF1A1, EIF4A1, KRT19, LHB, MT-CO3, KIF5B, KRT8, KRT18, PRKN, MAPRE3, ACO1, MUSK, KRT14, COQ9, SYBU, WNT2, RBPMS2,
BOLL, PTBP1, ASZ1
